Organism: Mus musculus
Source: UniBind robust binding sites (part 4 of 9)
Method: ChIP-seq peaks with a well-placed motif match, within 1000 bases of a transcription start site; from most of the collection's experiments

Genes with a site, most supported first, continued:
Cuta, ENSMUSG00000088022, ENSMUSG00000117084, Pim1, Btbd9, Gm50240, Gm38099, Gm49999, Hsf2bp, Rrp1b, Zfp81, Rab11b, ENSMUSG00000090952, AA388235, Slc39a7, Gm20427, H2-DMb2, Tap1, Psmb9, Rnf5, Fkbpl, Gm20461, Nelfe, Skic2, C2,
ENSMUSG00000079505, H2-Q10, Gm20483, Ddr1, H2-T24, H2-T22, Gm6034, ENSMUSG00000092277, Tnfrsf21, Srf, Pex39, Cimip3, Taf8, Sgo1, Hdgfl2, Fut4-ps1, Pja2, Washc1, ENSMUSG00000073374, ENSMUSG00000097282, Smchd1, Memo1, Fez2, Prkd3, Cdc42ep3,
Gm17315, Cdkl4, Thada, Srbd1, Ttc7, 4833418N02Rik, Epcam, Msh6, Gm22542, Gm18763, Colec12, Rock1, Greb1l, Gm50069, ENSMUSG00000097440, Gm50063, Trappc8, ENSMUSG00000114511, Gm10548, Fam13b, Etf1, Pfdn1, Ankhd1, Wdr55, ENSMUSG00000065145,
Pcdh1, Spry4, ENSMUSG00000118257, Gm41708, Trim36, Gm50366, AC163347.1, Bvht, ENSMUSG00000097324, Gm37774, Adrb2, Gm9949, Fbxo38, Spink10, Gm26972, Fech, Gm50118, Gm50153, Chmp1b, Gm50169, Tubb6, 4930503L19Rik, Stard6, Rbfa, Naa12,
Txnl4a, Kmt5b, Unc93b1, Aldh3b2, Acy3, Tbc1d10c, Gm50230, Rad9a, Gm30082, Pold4, Ssh3, Ankrd13d, Lrfn4, Dpp3, Rab1b, Eif1ad, Banf1, Cfl1, Fam89b, Syvn1, Znhit2, Ppp2r5b, Ehd1, Gm14963, Men1,
Fkbp2, Mir6991, Rtn3, Tmem223, Tmem179b, Zbtb3, Bscl2, Ubxn1, Dagla, Ddb1, Tkfc, Vps37c, Ccdc86, ENSMUSG00000101264, AW112010, Mrpl16, Stx3, Vps13a, Gm3443, Cemip2, Mamdc2, Ak3, Rcl1, Minpp1, Gm54639,
Stambpl1, Fas, Kif20b, Gm50112, Cyp2c29, Cyp2c68, Cyp2c37, Pi4k2a, Erlin1, Hif1an, Dpcd, Mxi1, Tcf7l2, Suv39h2, Sephs1, Optn, Atp5f1c, Kin, ENSMUSG00000103321, Rbm17, Stam, Stamos, Arhgap21, Gm13375, Gm13377,
Psd4, Uap1l1, Abca2, Edf1, Dnlz, ENSMUSG00000086779, Snora17, Surf2, Surf1, Adamts13, Sardh, Olfm1, Spaca9, Urm1, 9330198N18Rik, Fnbp1, Golga2, Swi5, Gm13412, St6galnac4, Lrsam1, Garnl3, Gm13537, ENSMUSG00000085742, Cutal,
Rab14, Gsn, Scai, Zeb2, Nr4a2, Gm13559, Ifih1, Scn2a, Gm13616, Cers6, Spc25, Cfap210, Itga6, Map3k20, Sp3os, Lnpk, ENSMUSG00000087205, ENSMUSG00000100303, Gm13656, Rbm45, Itga4, ENSMUSG00000081801, Ctnnd1, Celf1, Cry2,
Mir7222, Ttc17, ENSMUSG00000076233, Eif3m, Gm11060, Arl14ep, Lin7c, ENSMUSG00000085448, Zfp770, Gm13973, Fam98b, Gm13986, Chp1, Exd1, Itpka, Pdia3, Catsper2, Shf, Gm14212, Dusp2, Zc3h8, Gm25703, Dnaaf9, Gm14052, Btbd3,
ENSMUSG00000085071, Smim26, Naa20, Nxt1, 6820408C15Rik, Zcchc3, Bcl2l1, Snta1, Gm14216, 2310005A03Rik, Trpc4ap, Mmp24os1, Eif6, Gm16098, Gdf5, 4930405A21Rik, Src, Gm23925, Mafb, Plcg1, Fitm2, ENSMUSG00000053353, Ncoa5, Ncoa3, Gm11464,
Slc9a8, A530013C23Rik, Gm52960, Zfp64, Vapb, Atp5f1e, Gm16685, Ca3, Dnajc5b, ENSMUSG00000096211, Trim55, Hps3, Mir466q, Eif5a2, 1700112D23Rik, Dcun1d1, Zfp267, Nudt6, Ndufc1, Naa15, Supt20, Siah2, 4930593A02Rik, Gfm1, Gm3513,
ENSMUSG00000102191, Pdgfc, Tlr2, Gm37855, Fcrl1, Ubqln4, Muc1, Adam15, Atp8b2, Jtb, Mir7014, Fmo5, Pde4dip, Wars2, Gdap2, Wdr3, Gm43243, Gm43256, Mov10, Cttnbp2nl, Rap1a, 2010016I18Rik, Gstm7, ENSMUSG00000089664, Eeig2,
Gm17225, Sec24b, ENSMUSG00000087877, Gimd1, Aimp1, Tbck, Dapp1, Trmt10a, Gm43724, Ccn1, ENSMUSG00000097183, Adgrl2, Gm42647, ENSMUSG00000106515, Fubp1, ENSMUSG00000106024, Srsf11, ENSMUSG00000083186, Rps20, Gm24016, Bpnt2, Sdcbp, ENSMUSG00000086103, Cpne3, Mms22l,
Ndufaf4, Rragd, Ndufb6, Smu1, B4galt1, Gm26084, Ccl27a, ENSMUSG00000096974, ENSMUSG00000086205, Zbtb5, Ccdc180, Hemgn, Tgfbr1, Smc2, Smc2os, Tmem38b, Klf4, Gm12506, E130308A19Rik, Mup3, ENSMUSG00000085404, ENSMUSG00000085223, Cdk5rap2, Ccdc171, ENSMUSG00000087517,
Ift74, Mysm1, ENSMUSG00000086251, Jun, Tm2d1, ENSMUSG00000088548, Gm12801, Mier1, Dhcr24, Magoh, Podn, Faf1, Trabd2b, Mknk1, ENSMUSG00000028698, Gpbp1l1, Eif2b3, Zfp69, Gm23540, ENSMUSG00000083104, Gm12915, Yrdc, 1110065P20Rik, Snip1, Lsm10,
Map7d1, Trappc3, Smim12, Phc2, Col16a1, ENSMUSG00000085517, Smpdl3b, Ahdc1, Gpn2, Pigv, Dhdds, Syf2, Gm12982, Pnrc2, Fuca1, Eif4g3, Cda, Tmco4, Akr7a5, Slc66a1, Tnfrsf1b, Gm42346, Gm13230, Miip, Fv1,
Mthfr, Agtrap, Dffa, Ube4b, Lzic, Nmnat1, Gm13067, Tas1r1, Icmt, Rpl22, Tprg1l, Arhgef16, Pex10, Prkcz, Gnb1, Mrpl20, Ccnl2, Noc2l, Krit1, Cyp51, Cldn12, Phtf2, Tmem60, Gm43566, Tomm7,
Snhg26, Emilin1, Uvssa, Slbp, ENSMUSG00000106834, Letm1, Tnip2, Afap1, Bloc1s4, Gm43701, Wdr1, Gm43183, Qdpr, Lap3, Med28, ENSMUSG00000105442, Smim20, Gm40304, Klhl5, Gm43717, Slain2, ENSMUSG00000052154, Ugt2a3, Gm43368, ENSMUSG00000094386,
Rufy3, Alb, Gm43085, ENSMUSG00000087611, Wdfy3, Hsd17b11, Zfp644, Gm28039, Tgfbr3, Gm26692, ENSMUSG00000105421, Ulk1, Gm42778, ENSMUSG00000085713, ENSMUSG00000086054, Hnf1aos2, ENSMUSG00000094377, ENSMUSG00000096243, Pxn, ENSMUSG00000086849, ENSMUSG00000086945, Hspb8, Med13l, Rpl6, Gm26205,
Aldh2, Gm42879, Pptc7, Rnf34, Gm43409, Bcl7a, ENSMUSG00000087336, Hcar2, Denr, Cdk2ap1, Rilpl1, Ubc, Gm10382, Kctd7, Mir7228, Tmem270, Ssc4d, Sh2b2, Trim56, Ufsp1, Gnb2, Tfr2, Cops6, Cnpy4, Taf6,
A430033K04Rik, Prkar1b, ENSMUSG00000106127, Snx8, Gna12, Fbxl18, Actb, Eif2ak1, Bri3, Kpna7, Samd9l, Rpa3, Gm45062, Gm15473, ENSMUSG00000098567, ENSMUSG00000098874, Zfp800, Impdh1, Copg2, ENSMUSG00000085321, Mkln1, Mkln1os, Creb3l2, Zc3hav1l, Ift56,
Mir7670, Tbxas1, Tcaf1, Cul1, ENSMUSG00000052241, Rny1, Zfp786, Zfp746, Krabd3, Gm16630, Zfp775, Gimap5, ENSMUSG00000107993, Hnrnpa2b1, ENSMUSG00000099068, Gm15573, Gm19165, Gm42889, Polr1a, Ptcd3, Atoh8, 0610030E20Rik, Gm45051, Rnf181, Gcfc2,
ENSMUSG00000079511, Ccdc142, Nagk, Snrpg, C87436, Snrnp27, Aplf, E230015B07Rik, Plxna1, Chchd6, Txnrd3, Uroc1, Gm45901, Nr2c2, Trnt1, Gm22591, Il17re, Il17rc, Irak2, Sec13, Mkrn2, Gm23527, ENSMUSG00000093105, Pex26, Foxj2,
Gm26826, ENSMUSG00000055818, Ing4, Gm44597, Lpar5, Mir8113, Plekhg6, ENSMUSG00000107060, Gm43982, Gm36582, Wbp11, Eps8, Irag2, ENSMUSG00000087204, Med21, Ppfibp1, Gm44022, Caprin2, Tarm1, ENSMUSG00000085039, Leng8, D030047H15Rik, Dnaaf3, Isoc2a, Ssc5d,
Gm44973, Zfp418, Zfp606, Slc27a5, Sult2a8, Kptn, Gm44564, Eml2, Mir330, Rtn2, Apoe, Gm16184, Pvr, Xrcc1, Dedd2, Ceacam1, Bckdha, Exosc5, Gm44641, 2310022A10Rik, Fbl, ENSMUSG00000109015, Dyrk1b, Eid2b, Zfp82,
Gm26920, Zfp566, Zfp260, Tbcb, Polr2i, Rbm42, Lsr, Ccne1, Plekhf1, Zfp939, ENSMUSG00000046372, Zfp175, 1700028J19Rik, 2410002F23Rik, Fuz, Irf3, Abcc6, Gm5331, Herc2, Gm34121, ENSMUSG00000094218, ENSMUSG00000108620, Trpm1, Mir6416, Snrpa1,
Asb7, Lins1, Rgma, Slco3a1, Anpep, Idh2, Vps33b, Rccd1, Zscan2, Gm45718, Platr32, Homer2, Mesd, Gm49493, Folh1, Crebzf, Ints4, ENSMUSG00000109559, Pgm2l1, Arhgef17, Atg16l2, ENSMUSG00000073985, Xntrpc, Xndc1, Trim6,
Trim30a, ENSMUSG00000081911, Taf10, Dennd5a, Ipo7, Wee1, Rnf141, Eif4g2, Gm18780, Pde3b, 4933406I18Rik, Cyp2r1, Insc, Tmc5, Mosmo, ENSMUSG00000097343, Tnrc6a, Sbk1, Eif3c, Gm57854, Ino80e, Hirip3, Gm44729, Zfp688, 4931431B13Rik,
Bag3, Gm45121, Sec23ip, Gm44672, Eef1akmt2, Uros, Bccip, Mir1962, Mgmt, Mtg1, Sirt3, Psmd13, Pkp3, Hras, Tollip, LTO1, Bc1, Mrgprf, Mcoln1, Xab2, Pet100, Zfp958, ENSMUSG00000108941, Gm45042, Ankrd10,
Mir7238, Arhgef7, F7, Cul4a, Pcid2, ENSMUSG00000099338, Adprhl1, Upf3a, 6820431F20Rik, Slc25a15, 1810012K16Rik, Polb, Gm45555, Tacc1, Brf2, Rnf122, 7420700N18Rik, Gm29243, Tnks, Mfhas1, Fat1, ENSMUSG00000110409, Helt, Gm16675, Dctd,
Vegfc, 2500002B13Rik, Hmgb2, Mfap3l, ENSMUSG00000109930, Sh3rf1, Gm22018, Zfp868, Gatad2a, Sugp1, Mau2, Slc25a42, Upf1, Crtc1, Ccdc124, Bst2, Zfp709, ENSMUSG00000097000, Tmem184c, Gm45602, Adgrl1, Mir1199, Misp3, G430095P16Rik, Syce2,
Trir, Vps35, Orc6, 4921524J17Rik, Chd9, Irx3, Bbs2, Herpud1, Ccl17, Ccdc102a, Usb1, 4930513N10Rik, Cklf, Ciao2b, E2f4, Pard6a, Acd, Nutf2, ENSMUSG00000110586, Cog8, Nip7, Nfat5, Gm20694, Mbtps1, Gm45747,
Zdhhc7, A130014A01Rik, Gm26537, Mthfsd, ENSMUSG00000097812, Rpl13, ENSMUSG00000064450, Sult5a1, Zfp276, 4732419C18Rik, Gm45866, Ccsap, Fsaf1, Gnpat, Sprtn, Exoc8, Irf2bp2, Nrp1, Mir1903, Zfp1006, Gm11168, Gm10715, Kbtbd3, Aasdhppt, Casp1,
Tmem123, Birc3, Gm17571, Zfp846, Fbxl12os, Gm48069, Fbxl12, Ubl5, Raver1, ENSMUSG00000086016, ENSMUSG00000111497, Pde4a, Atg4d, Qtrt1, Gm16853, Zfp653, Gm16845, Gm49318, Elof1, Anln, Rp9, Gm25861, Nfrkb, Rpusd4, Sir2l1,
Hyls1, Fez1, Msantd2, Spa17, Zfp202, Sidt2, Ppp2r1b, Pou2af2, Hykk, Scaper, Gm7435, Commd4, Islr2, 1600029O15Rik, Arih1, Map2k5, Gm36033, Lctl, Hacd3, ENSMUSG00000095892, Aph1b, Rora, Ice2, Rnf111, ENSMUSG00000098294,
Gm48677, Gm23609, Fbxo9, ENSMUSG00000111820, Gm28231, Nt5e, ENSMUSG00000094263, Gm29395, Xrn1, Gk5, Nmnat3, Rbp2, Ryk, Nphp3, Gm33054, Manf, ENSMUSG00000090207, Dag1, Amt, Rhoa, Tcta, Gm37401, Usp4, Trex1, Gm42432,
Dhx30, Ccdc12, Cmtm6, ENSMUSG00000111398, Vill, Slc25a38, 5830454E08Rik, Lyzl4, Gm39465, Gm35454, Gripap1, 1810030O07Rik, ENSMUSG00000083364, Chst7, Ndufb11, Rbm10, Il13ra1, Gm14549, Xiap, Zdhhc9, Firre, Fmr1, ENSMUSG00000098736, Irak1, Mir718,
Mir5132, Gdi1, Igbp1, Nono, Rps4x, ENSMUSG00000084047, Nxt2, Maged2, Tsr2, Huwe1, Ribc1, Smc1a, Rps6ka3, Adgrg2, Gm15201, Ctps2, Asb11, Rab9, Gm1720, Rrs1, Cops5, Cspp1, Slco5a1, Ncoa2, Eya1,
6720483E21Rik, Efhc1, Tmem14a, Gm37591, ENSMUSG00000102093, Bend6, Arhgef4, Smim39, Fam168b, Gm37146, Cnnm3, Cox5b, Unc50, Coa5, Gm35801, AI597479, Fhl2, Gm17767, Gm37535, Sf3b1, Spats2l, Bzw1, Clk1, ENSMUSG00000083118, Gm37121,
2810408I11Rik, Fzd5, Pikfyve, ENSMUSG00000100319, Tmem169, Pecr, Smarcal1, ENSMUSG00000100444, Gm37931, Zfp142, Bcs1l, Ttll4, Gm28386, ENSMUSG00000099364, Agfg1, ENSMUSG00000093782, Mir6353, Mir8096, Dis3l2, Akp-ps1, Prss56, Spp2, ENSMUSG00000101662, ENSMUSG00000102009, Drc11,
4930434B07Rik, Scly, Erfe, Hdac4, Gpr35, Gm28086, D2hgdh, Fam174a, Vps4b, Sctr, Pfkfb2, Gm37954, Klhdc8a, Sox13, Snrpe, Atp2b4, Btg2, Ppfia4, Kdm5b, Ptprv, Ipo9, ENSMUSG00000099808, Aspm, Ro60, Rnf2,
Tsen15, Lamc1, Lhx4, Gm37648, Gm37634, Gm22671, Gm29500, F5, Dcaf6, Pou2f1, Gm26665, Uck2, ENSMUSG00000102909, Gm37502, Fcgr2b, Fcgr3, Fcer1g, Ufc1, Gm37450, Igsf8, ENSMUSG00000104351, Vsig8, Slamf8, Ifi203, Exo1,
Cep170, Sdccag8, Akt3, ENSMUSG00000104520, Gm37431, Cnih3, Gm8197, Disp1, BC085271, Taf1a, Iars2, Gm37785, Lyplal1, Spata17, ENSMUSG00000104394, Gm37929, Ptpn14, Tatdn3, Nsl1, Gm37168, Gm37432, Lpgat1, Nek2, 1700034H15Rik, ENSMUSG00000097416,
Gm10516, Gm37055, ENSMUSG00000094131, Sertad4, 4930503O07Rik, Cd46, Mthfd1l, Fbxo5, Pcmt1, Nup43, Gm26674, 4930598N05Rik, Hivep2, Vta1, Txlnb, Heca, Ifngr1, Gm48386, Rps12, Gm23130, Vnn1, Gm40614, ENSMUSG00000087400, Hddc2, Gm47693,
Zup1, Dse, Nt5dc1, ENSMUSG00000097742, Tube1, Fam229b, Traf3ip2, ENSMUSG00000111355, Fig4, Ak9, Ccdc162, Scml4, Pdss2, Bend3, Hace1, Ascc3, ENSMUSG00000055958, Septin10, Sowahc, Anapc16, Ascc1, Unc5b, Rpl27a-ps1, Hk1, Hk1os,
ENSMUSG00000088674, Gm25862, Egr2, ENSMUSG00000112619, Ccdc6, Gnaz, Snrpd3, Lrrc75b, Susd2, Cabin1, Mif, Gm10787, Tspear, Cfap410, ENSMUSG00000112662, Mir6907, Cstb, Gm47015, Fstl3, Palm, Gpx4, Stk11, Pwwp3a, Gamt, Mex3d,
Uqcr11, Klf16, Dot1l, Lmnb2, Mrpl54, Pip5k1c, Smim44, Gna15, Zfp873, Eid3, Chst11, Slc41a2, Ric8b, Gm47591, Rmst, Cdk17, Gm48126, Mrpl42, Gm24433, Lin7a, Ppp1r12a, Gm47866, Glipr1, Ptprb, Lyz2,
ENSMUSG00000112796, Cpm, ENSMUSG00000088924, Gns, ENSMUSG00000111926, Lrig3, Atp23, Pip4k2c, Kif5a, ENSMUSG00000040195, ENSMUSG00000087163, Ptges3, Apon, Gm47540, Mtfp1, Gm11032, Gas2l1, Xbp1, Fignl1, Ppp3r1, Gm37439, Gm12037, Mtif2, Erlec1, Stc2,
Sh3pxd2b, Fgf18, Pttg1, Ttc1, Thg1l, Cdk2ap1rt, Gm16170, Gfpt2, Zfp354c, Zfp2, Jade2, 9530068E07Rik, Gm12212, ENSMUSG00000082380, Gm24582, Sap30l, 2010001A14Rik, Faxdc2, Mprip, Pld6, Rasd1, Srebf1, Tom1l2, Drc3, Gid4,
B9d1, ENSMUSG00000060808, Prpsap2, Akap10, Gm12276, Pigl, Tvp23b, ENSMUSG00000086677, 2310065F04Rik, Pik3r5, ENSMUSG00000088910, Borcs6, Cyb5d1, Naa38, Trp53, Plscr3, Mir6924, Acap1, 2810408A11Rik, Neurl4, Acadvl, Asgr1, Kif1c, Zfp3, Ankfy1,
Ovca2, Tlcd2, Rph3al, Rflnb, Vps53, Tlcd3a, Abr, Bltp2, Gm3948, Pigs, Ccnq, Adap2os, Rhot1, Psmd11, Cdk5r1, Tmem98, ENSMUSG00000081663, Ap2b1, Znhit3, Vmp1, Ptrh2, Coil, Acsf2, ENSMUSG00000089404, Slc35b1,
Gm29477, Snf8, Scrn2, Socs7, Cdc6, Krtap1-5, Krtap4-25, Kat2a, Stat5a, Gm52986, Rundc1, Gm27029, Ptges3l, Hrob, Slc25a39, Lyzl6, Nsf, Cdc27, Myl4, Ern1, Milr1, Kpna2, Helz, ENSMUSG00000059706, Prkca,
Gm11696, Wipi1, Abca5, Sox9, Mtnap1, Vcf1, Cd300ld3, Otop2, Armc7, Smim5, Gm11730, Gm11729, Cant1, Enpp7, Mir6934, Ccdc40, Tbc1d16, ENSMUSG00000085636, Bahcc1, Fscn2, Pycr1, Cenpx, Lrrc45, Cbr2, Ccdc57,
Gm11792, Ogfod3, Hexd, Qtgal, Metrnl, Gm45925, ENSMUSG00000077830, Dnajc27, ENSMUSG00000084597, Gm3625, Wdcp, Gm48633, ENSMUSG00000111889, Laptm4a, ENSMUSG00000103287, E2f6, Pdia6, Gm22748, Gm47705, Gm25408, Gm48100, Cbll1, Bcap29, Ccdc71l, Twist1,
Gm18939, Nubpl, Gm35135, Gm47488, ENSMUSG00000096214, Prpf39, Fancm, Gm47870, Mgat2, Vcpkmt, Psma3, Gpr135, Pcnx4, Six1, D830013O20Rik, Gm33929, Prkch, AI463170, Pigh, Rdh11, Rdh12, Gm47766, Gm17191, Pcnx1, Gm48242,
Rbm25, Gm47748, Pnma1, Fam161b, Rnf113a2, Gm17139, Eif2b2, Zc2hc1c, Tmed10, Gm47819, ENSMUSG00000113940, ENSMUSG00000103301, Sptlc2, Cep128, Ston2, Ttc8, Ccdc88c, Cpsf2, Ndufb1, Gm37019, Otub2, ENSMUSG00000101862, Syne3, Eml1, Yy1,
Gm34220, Mir345, Gm35558, ENSMUSG00000097081, Zfyve21, Xrcc3, ENSMUSG00000113926, Mir6940, Btbd6, Gm38203, Ighv1-47, ENSMUSG00000093765, Ncapg2, D430020J02Rik, ENSMUSG00000114091, Gm47507, Gm47514, Gm8784, Mplkip, Nkapl, H2ac13, H2bc13, ENSMUSG00000105014, ENSMUSG00000105238, Gm11292,
H4c1, Slc17a2, D130043K22Rik, Gm11365, ENSMUSG00000085620, Foxf2, 1700018A04Rik, Serpinb6b, Gm17083, Psmg4, Gm6129, Pxdc1, Gm15908, Gmpr, Tpmt, A330048O09Rik, Fam120a, Ninj1, Card19, Tes3-ps, Gm26651, Drd1, Gm16578, Thoc3, 4833439L19Rik,
Uimc1, Nsd1, Fam193b, Caml, Fbxl21, Smad5, ENSMUSG00000098328, ENSMUSG00000098614, ENSMUSG00000098732, Hnrnpa0, Idnk, Gm48295, Gm48488, ENSMUSG00000113257, Cdk20, ENSMUSG00000113696, Ptdss1, Mterf3, Gm48732, Zfp58, Zfp493, Gm47902, Slc6a19, Gm5626, Gm31219,
Mctp1, Adgrv1, Rasa1, ENSMUSG00000089940, Rasgrf2, Wdr41, Gm48133, Lncenc1, Gm48070, Arhgef28, Tmem171, Mccc2, Bdp1, Marveld2, Ppwd1, Cenpk, Rgs7bp, ENSMUSG00000114422, ENSMUSG00000114775, Gm15322, ENSMUSG00000114656, Anxa2r2, D830030K20Rik, Pxk, Kctd6,
Fhit, Slc4a7, Gm48163, Gm48321, Kat6b, Samd8, Anxa11, ENSMUSG00000088682, Capn7, ENSMUSG00000089241, Gm7734, 9230112D13Rik, Mat1a, Ptger2, Cnih1, Gm48933, ENSMUSG00000115100, Samd4, ENSMUSG00000021846, Gm49307, Or6s1, Arhgef40, Supt16, ENSMUSG00000097533, Mettl3,
Trav14-3, Psmb5, ENSMUSG00000040840, Acin1, Ngdn, Zfhx2, Dcaf11, ENSMUSG00000053588, Mcpt2, Lats2, Gm49361, Sap18, Mir3077, Ska3, Mrpl57, Micu2, ENSMUSG00000097303, Trim13, Rnaseh2b, Fam124a, Mtmr9, Sox7, Gm48299, Adra1a, Bnip3l,
Dock5, Mir6950, R3hcc1, Chmp7, Ccar2, Cog3, Mtrf1, Kbtbd7, Kbtbd6, Bora, Mzt1, ENSMUSG00000053821, ENSMUSG00000092834, Dnajc3, Gm2150, Amacr, Npr3, Gm49296, Marchf6, Sema5a, Snhg18, Rpl30, ENSMUSG00000115685, Nipal2, Polr2k,
Ankrd46, Gm49097, ENSMUSG00000084562, Gm49438, Zhx2, Ntaq1, Fam91a1, Washc5, Nsmce2, Efr3a, Gm28976, Them6, Gpihbp1, Zfp707, ENSMUSG00000088128, Dgat1, Vps28, Tonsl, Commd5, Apol7a, ENSMUSG00000116287, Cbx6, Npcd, Pdgfb, Tab1,
Mief1, Gm17597, Polr3h, Cyp2d26, Poldip3, Rnu12, Mir6392, Nup50, Fbln1, Dennd6b, Gm38144, Snora2b, ENSMUSG00000091050, Gm34152, Gm49437, ENSMUSG00000116506, Gm49495, Dip2b, Tmt1a2, Methig1, Pou6f1, Gm35853, Myg1, Mir148b, Pde1b,
Glycam1, Crebbp, Adcy9, Glyr1, Ubn1, Alg1, Eef2kmt, Usp7, Dexi, Txndc11, Zc3h7a, Mir365-1, Ube2v2, Spag6l, Snap29, Pi4ka, Ess2, Slc25a1, Dgcr8, Klhl6, Ephb3, Magef1, Vps8, Senp2, Atp13a4,
Dlg1, Pak2, Pcyt1a, Gm9556, Fyttd1, Umps, Gm15829, Kpna1, Stfa3, ENSMUSG00000095851, 4932412D23Rik, Tigit, Zdhhc23, Mir3081, Ccdc80, Atg3, ENSMUSG00000022639, Nxpe3, Cep97, St3gal6, 4930453N24Rik, Chmp2b, Nrip1, Usp25, Gm49228,
App, Map3k7cl, Mis18a, Urb1, Itsn1, ENSMUSG00000116927, Hmgn1, Zbtb21, Scaf8, Gm49797, ENSMUSG00000116838, Gm26622, Dynlt1b, Tagap, Rsph3a, Gm1604a, Rnaset2a, Gm49673, Qki, Gm49962, Gm24794, Wtap, Zfp51, Gm49691, Zfp52,
9330136K24Rik, Amdhd2, Atp6v0c, Rnps1, D330041H03Rik, Rps2, Snora64, Snora78, ENSMUSG00000090101, Meiob, Igfals, Mrps34, Eme2, Bnip1, Mir7214, Gm49801, Zfp523, Cmtr1, Gm22327, Gm50018, ENSMUSG00000117373, Gm7059, Zfp414, Cd320, Gm19412,
Agpat1, Neu1, Gm23442, Mir6973a, Mir1894, H2-T27, 9130008F23Rik, Cenpq, Mmut, Adgrf5, Runx2, Hsp90ab1, 4930542M03Rik, Gtpbp2, Mir6976, Cul7, Rrp36, Ppp2r5d, Pex6, Tbcc, Gm21981, Trem3, Trem2, Oard1, ENSMUSG00000117009,
Kat2b, Adgre4, Ubxn6, Ptprs, Tincr, Catsperd, Gtf2f1, ENSMUSG00000109739, Khsrp, Zbtb14, Fam98a, Crim1, ENSMUSG00000117648, Cebpz, Ndufaf7, Arhgef33, Gm10190, ENSMUSG00000117375, Map4k3, ENSMUSG00000054957, Thumpd2, Gm19689, Prkce, Socs5, Mcfd2,
Gm1976, ENSMUSG00000063087, Mpp7, ENSMUSG00000092097, Thoc1, Esco1, Snrpd1, Cables1, Mir1901, Gm50097, Gm50035, Dsc2, Rnf138, Fhod3, ENSMUSG00000054745, Tpgs2, AW554918, Reep5, Sil1, Gm50149, Snhg4, ENSMUSG00000088059, Mir1949, Smim33, Ube2d2a,
Ndufa2, Ik, Hdac3, Fchsd1, Tcerg1, ENSMUSG00000086600, Gm27026, Gm41724, C330018D20Rik, Prrc1, Isoc1, Mir145a, Afap1l1, Zfp532, Gm50256, Afg3l2, Psmg2, Cep76, Seh1l, Gm26910, Rab27b, Dynap, Rpl17, Snord58b, 2010010A06Rik,
Zbtb7c, Pias2, Gm50209, 4930445N18Rik, ENSMUSG00000089744, Tmx3, Gm7798, ENSMUSG00000117739, Gm16312, ENSMUSG00000117718, ENSMUSG00000117710, Pacs1, Drap1, AI837181, Ccdc85b, Malat1, ENSMUSG00000098974, Gm50151, Ppp1r14b, Fermt3, Spindoc, ENSMUSG00000099923, Zfta, Eml3, Rom1,
Asrgl1, ENSMUSG00000024658, Gm50324, Fth1, Myrf, Ms4a7, Osbp, ENSMUSG00000046388, Carnmt1, D030056L22Rik, Anxa1, Klf9, Gm50300, Pabir1, Kank1, ENSMUSG00000100075, Ric1, Ermp1, Rnls, Slc16a12, ENSMUSG00000098742, Ankrd1, Marchf5, Hhex, Gm38345,
Gm42723, Entpd1, Zfp518a, Mir8092, Arhgap19, Rrp12, Zfyve27, Scd3, Scd4, Ldb1, Taf5, Sfr1, Gm30381, Smndc1, ENSMUSG00000117768, Dusp5, Smc3, Mir6715, Acsl5, Habp2, Eif3a, Csf2ra, Meig1, ENSMUSG00000085818, ENSMUSG00000079603,
Itga8, Hacd1, Mir7655, Commd3, 4930447M23Rik, Yme1l1, Mastl, Il36g, Zmynd19, Tor4a, Anapc2, Ssna1, Dpp7, Phpt1, Camsap1, Tmem250, Adamtsl2, Fam163b, Brd3, Gbgt1, Ak8, Gle1, Zdhhc12, Tor1b, Tor1a,
Nup214, Prrc2b, Mir3154, Mir199b, Ptges2, Ak1, Stxbp1, Rpl12, ENSMUSG00000085087, Fbxw2, Rabgap1, Dennd1a, Golga1, Mir5129, Zeb2os, Acvr2a, Stam2, Itgb6, Fign, ENSMUSG00000081257, Ppig, Ssb, Erich2, Erich2os, Gm13746,
8430437L04Rik, Ola1, ENSMUSG00000086546, Gpr155, ENSMUSG00000087176, Chn1os1, ENSMUSG00000052371, Gm13652, Hnrnpa3, Gm24574, Itprid2, Zdhhc5, Ube2l6, Cstpp1, Atg13, ENSMUSG00000087018, Ext2, Gm13889, Gm10800, Prr5l, Fjx1, Cstf3, Bdnf, Ccdc34, Slc5a12,
Emc4, ENSMUSG00000077705, Gm13967, Gm13985, Inafm2, Zfyve19, Vps18, Nusap1, Oip5, Tmem62, Ccndbp1, Mapda, Lcmt2, Zscan29, Trp53bp1, Ctdspl2, Mageb3, Eif3j1, ENSMUSG00000104603, Trim69, Spata5l1, Coxfa4l3, Blvra, Ncaph, Fahd2a,
Mrps5, Bcl2l11, Ttl, ENSMUSG00000087151, Fastkd5, Itpa, Atrn, ENSMUSG00000085566, Adissp, Spef1, Rnf24, Slc23a2, Gm14051, Gm14104, Bmp2, Mkks, Gm56450, Ism1, Dstn, Gm5535, Ovol2, ENSMUSG00000084837, Dtd1, Zfp120, Pygb,
Nanp, Psmf1, ENSMUSG00000093306, Dusp15, Kif3b, Commd7, Bpifb5, Cbfa2t2, Gm15557, Cpne1, Rbm12, Gm28036, Norad, Tgif2, 5730471H19Rik, Rpn2, Mroh8, Gm20412, Ralgapb, Actr5, Zhx3, Dbndd2, Eppin, Ube2c, ENSMUSG00000086453,
Cd40, ENSMUSG00000085129, Kcnb1, 1110018N20Rik, Ptpn1, Cass4, Pmepa1, Pmepa1os, Ctsz, Gm14385, Lsm14b, Gm17180, Cables2, Rbbp8nl, Helz2, Samd10, Gm16337, Hltf, Naaladl2, Slc2a2, Prkci, Ttc14, Bltp1, Gm37209, Noct,
Foxo1, Selenot, Gm25572, Miso1, ENSMUSG00000103641, Rsrc1, Mfsd1, Gm37256, Fnip2, 4930589L23Rik, ENSMUSG00000087902, Fgb, Tmem154, Dclk2, Naxe, Iqgap3, Smg5, Mir7011, Rab25, Pklr, Dpm3, Pygo2, Adar, Tpm3, Npr1,
Rfx5, Lysmd1, Scnm1, Arnt, Sf3b4, ENSMUSG00000097204, H2ac21, ENSMUSG00000097299, ENSMUSG00000097539, ENSMUSG00000064796, Terc, Hjv, ENSMUSG00000081919, Hsd3b3, ENSMUSG00000085244, Man1a2, Gm42941, Gm43245, Nras, Dennd2c, Gm43061, Gm25199, Hipk1, Gm15471, Magi3,
ENSMUSG00000104973, Gm24223, Dennd2d, Eps8l3, Gnai3, Psma5, ENSMUSG00000085102, ENSMUSG00000105509, Cdc14a, Dbt, Gm29736, Arhgap29, ENSMUSG00000057359, Mir760, ENSMUSG00000105057, Gm42836, Synpo2, Gm25501, ENSMUSG00000105550, Enpep, Papss1, 4930539J05Rik, Tspan5, Pdlim5, Gm15540,
9530052C20Rik, ENSMUSG00000074196, Spata1, Adgrl4, Gipc2, ENSMUSG00000097293, Zzz3, Pigk, Msh4, Ankrd13c, ENSMUSG00000099186, Penk, ENSMUSG00000085996, Cyp7a1, Rab2a, Chd7, ENSMUSG00000092724, Rad54b, Gem, Cibar1, Pip4p2, Nbn, Osgin2, Ripk2, Parail,
Rmdn1, Map3k7, Lyrm2, 4933421O10Rik, Gm11935, Rigi, Ube2r2, ENSMUSG00000087730, Dcaf12, Kif24, Nudt2, Myorg, Sigmar1, Galt, Atp8b5, Tesk1, Cd72, ENSMUSG00000087142, ENSMUSG00000092675, Glipr2, Grhpr, Dcaf10, Ncbp1, Tstd2, Rnf20,
Nipsnap3a, ENSMUSG00000086267, Fsd1l, ENSMUSG00000082613, Epb41l4b, ENSMUSG00000085654, Susd1, Mup11, Mup14, Mup20, Gm12910, Pole3, 4933430I17Rik, Gm11209, Mir455, Gm13273, Klhl9, Gm26566, Gm12602, Cdkn2b, Tusc1, Gm12708, Cyp2j5, Nfia, 0610025J13Rik,
Ube2u, Gm24468, Echdc2, Btf3l4, Calr4, Eps15, Cdkn2c, Cyp4a31, ENSMUSG00000082043, Efcab14, Lrrc41, Uqcrh, Lurap1, Tspan1, Tmem69, Zswim5, Hectd3, ENSMUSG00000086890, 1700012C08Rik, Atp6v0b, Gm12862, Slc2a1, P3h1, AU022252, Ybx1,
Edn2, Foxo6, Ppt1, Mycl, ENSMUSG00000087307, Rhbdl2, Cdca8, Airim, Thrap3, Gjb4, Rnf19b, Iqcc, ENSMUSG00000073753, Gm23845, Snora73a, Snhg3, Med18, Eya3, Stx12, Gm13033, Gpr3, Tent5b, Ldlrap1, Maco1, Srsf10,
C1qa, Rap1gap, Rap1gapos, Pla2g2c, Gm13030, ENSMUSG00000083404, Fbxo42, ENSMUSG00000085395, Tmem82, Fhad1, Tmem51, Tmem51os1, Gm38074, Vps13d, 2510039O18Rik, Pgd, Ube4bos2, Phf13, Nol9, Plekhg5, Espn, Ski, Mxra8, Ints11, Cptp,
Acap3, Pusl1, Ube2j2, C1qtnf12, B3galt6, Sdf4, Rnf223, Ankib1, Gm42675, Magi2, Rsbn1l, Psmc2, Dnajc2, ENSMUSG00000106269, Kmt2e, Pus7, Rint1, Hycc1, Klhl7, Actr3b, Ube3c, Slc35f6, Mir5625, Abhd1, Gm43659,
Gm43660, Gm43809, Ywhah, Poln, Haus3, Mxd4, Fam193a, Mir7036b, Nop14, Grk4, Trmt44, Gm42507, Gm43182, Pcdh7, Arap2, ENSMUSG00000093029, Tlr6, Ugdh, Guf1, ENSMUSG00000107291, Gm42569, Ociad2, Dcun1d4, Gm42575, Gm42802,
ENSMUSG00000107061, Polr2b, Noa1, ENSMUSG00000106282, Sult1b1, Csn1s2a, Mob1b, Pf4, Scarb2, Gm33370, ENSMUSG00000106492, Lrrc8d, Zfp326, Atp5me, ENSMUSG00000118523, Fgfrl1, Zfp1007, Zfp605, Pole, Pxmp2, P2rx2, Fbrsl1, Gm26079, Gm43118, C130026L21Rik,
Lhfpl7, Usp30, Ung, ENSMUSG00000086302, Pop5, Srsf9, Cox6a1, ENSMUSG00000107288, Sirt4, Prkab1, Fbxo21, ENSMUSG00000088085, Gm43579, Mapkapk5, Adam1a, Gm42878, Pheta1, ENSMUSG00000104719, Gm10064, Anapc5, Kdm2b, Gm43813, Diablo, Gm43797, Pitpnm2os2,
Ddx55, Septin14, Tpst1, Gm43019, Gm42626, Gm42885, Rfc2, Lat2, Tmem120a, Dtx2, Lrwd1, Alkbh4, Prkrip1, Ift22, Cldn15, Vgf, Mir8116, Slc12a9, Gm43012, Epo, ENSMUSG00000090873, Nyap1, Zfand2a, Mrm2, Nudt1,
Sdk1, Gm43557, Foxk1, Fscn1, Zfp12, Ints15, Gm42501, Zdhhc4, ENSMUSG00000089889, Daglb, Fam220a, Smim10l3, Cyth3, Usp42, Tecpr1, Gm43267, Arpc1a, Atp5mf, Gm15739, Rpl21, 2210417A02Rik, Katnal1, Gm15409, Stard13, ENSMUSG00000107387,
Hepacam2, Gng11, Sgce, Peg10, Slc25a13, Dlx5, Gpr85, Foxp2, Mdfic, Cav1, Fam3c, Iqub, Ndufa5, Asb15, Prrt4, Gm14532, Chchd3, Stmp1, Zc3hav1, Luc7l2, Braf, Tmem178b, Gstk1, Rny3, Pdia4,
Gimap9, ENSMUSG00000108017, Cbx3, Skap2, Gm44077, Hoxa5, Wipf3, ENSMUSG00000108081, Mturn, Gm28402, Inmt, Gng12, ENSMUSG00000053442, Chmp3, ENSMUSG00000107406, Ino80b, Mob1a, Dguok, Paip2b, Dysf, ENSMUSG00000107926, Cct7, Pradc1, Nat8f1, Dusp11,
4930553P18Rik, A430078I02Rik, Nfu1, Eefsec, ENSMUSG00000107561, Abtb1, Gm15612, ENSMUSG00000060416, Gm44105, Gm44002, Mrps25, ENSMUSG00000088699, Itpr1, Gt(ROSA)26Sor, Brpf1, Ogg1, Gm15492, Gm43928, Jagn1, Vhl, Tamm41, Cand2, Rpl32, Snora7a, Mbd4,
Ift122, Atp6v1e1, Iqsec3, Mug1, Clec4e, Pex5, Mir141, Gm29008, Grcc10, Rnu7, Nop2, ENSMUSG00000030337, Tapbpl, Ndufa9, Rad51ap1, ENSMUSG00000056771, Rhno1, Fkbp4, Gm10069, Klrb1c, BC035044, Klra17, Ybx3, Gm43984, Gm17088,
Lrp6, Ddx47, Gprc5a, Gm19434, Fam234b, Rerg, C2cd5, Kras, Gm15706, Sspn, Dennd5b, Pira12, Cdc42ep5, Tmem238, Fiz1, Zfp865, Rasl2-9, Zfp128, Ube2m, Zfp541, Ccdc9, Zc3h4, Ap2s1, Ppp5c, Gm44561,
Ccdc61, Foxa3, Qpctl, Snrpd2, Gm44698, Bcl3, Zfp61, Zfp526, Cyp2b10, Itpkc, ENSMUSG00000087371, Plekhg2, Paf1, Med29, Sirt2, Nfkbib, Hnrnpl, Dpf1, Zfp27, Mir7668, Zfp383, Zfp14, Hcst, Psenen, U2af1l4,
Gm49396, Haus5, Gm21982, ENSMUSG00000104113, Cebpg, Gm45091, ENSMUSG00000108575, Zfp507, E130304I02Rik, Uri1, Pop4, Gm28453, Gm33989, ENSMUSG00000101153, Cd33, Zfp719, Klk1b21, Klk1b24, Gm28496, Nr1h2, Myh14, Pnkp, Gm15545, Prmt1, Bcl2l12,
Prr12, Nosip, Prrg2, Pih1d1, Aldh16a1, 0610005C13Rik, Dbp, Spaca4, ENSMUSG00000003271, ENSMUSG00000109602, Grin2d, Tmem143, Syngr4, Odad1, Tsg101, Uevld, Misfa, Mrgprx3-ps, ENSMUSG00000108950, Fancf, Atp10a, ENSMUSG00000096893, Ndn, Gm44794, Chsy1,
ENSMUSG00000109039, Gm44532, ENSMUSG00000109021, Gm36633, Gm30075, A730056A06Rik, ENSMUSG00000069196, Gm21057, Unc45a, Crtc3, Gm45867, Prss23, ENSMUSG00000109037, Tenm4, Kctd14, Capn5, Gm45012, Rnf169, P2ry6, Gm45344, Inppl1, Rhog, Trim68, Trim30d, Cavin3,
Gm45667, Apbb1, Mrpl17, Ppfibp2, Lmo1, ENSMUSG00000030664, 1110004F10Rik, ENSMUSG00000087621, Rps15a, Smg1, 4930583K01Rik, Coq7, Tmc7, Acsm3, Dcun1d3, Dnah3, Plk1, ENSMUSG00000086942, Rbbp6, ENSMUSG00000108452, Aqp8, Nsmce1, Katnip, Gtf3c1, Gm44703,
Spns1, Tufm, Gm25579, ENSMUSG00000108382, Kctd13, Kif22, Zfp553, Zfp747l1, Rnf40, Cfap119, Tgfb1i1, Mcmbp, Lhpp, Adam12, Mki67, Mir6401, Sigirr, Ptdss2, Lrrc56, Tmem80, Deaf1, Rplp2, Cracr2b, Cd151, Muc2,
Tnni2, Arhgef18, Pex11g, Trappc5, Gm45231, ENSMUSG00000089956, Evi5l, Gm44956, ENSMUSG00000110245, Rab20, Atp11a, Tfdp1, Atp4b, Coprs, Fbxo25, ENSMUSG00000084945, Arhgef10, BB014433, Agpat5, Vps36, Thsd1, Gm45452, Gm15816, Gm31898, Ppp2cb,
Leprotl1, Prag1, Lonrf1, Zdhhc2, Vps37a, Cnot7, Neil3, Nek1, ENSMUSG00000109579, Ints10, Atp6v1b2, Slc18a1, ENSMUSG00000111594, Borcs8, Rfxank, ENSMUSG00000079033, Mpv17l2, Pik3r2, ENSMUSG00000100691, Arrdc2, Babam1, Dda1, Mvb12a, Zfp882, Eps15l1

Transcription factor: Nr3c1 (nuclear receptor subfamily 3, group C, member 1)
